# guanylate kinase-associated protein clustering

Organism: Homo sapiens
Source: Gene Ontology annotations
Aspect: biological process
Evidence codes: ISS sequence or structural similarity

The clustering process in which guanylate kinase-associated proteins (GKAPs) are localized to distinct domains in the cell membrane. GKAP facilitates assembly of the post synaptic density of neurons.

Genes annotated directly (2):
- NRXN1 (neurexin 1): involved in, ISS
- SHANK3 (SH3 and multiple ankyrin repeat domains 3): involved in, ISS

Identifier: GO:0097117
Synonyms: GKAP clustering
Parent terms: is a protein localization to membrane; part of postsynaptic membrane organization
